Compound: PD228859
Species: Homo sapiens
Database: Probes & Drugs

Targets (6):
- KDM4E (lysine demethylase 4E): biochemical pActivity 4.4
- KMT2A (lysine methyltransferase 2A): biochemical pActivity 4.55
- MAPK1 (mitogen-activated protein kinase 1): biochemical pActivity 4.5
- MAPT (microtubule associated protein tau): biochemical pActivity 4.9
- MEN1 (menin 1): biochemical pActivity 4.55
- POLB (DNA polymerase beta): biochemical pActivity 4.35
